Organism: Homo sapiens
Source: DisGeNET, all sources
Class: Pathologic Function

Score 0.1 to 0.3 (6):
GATA3, HLA-DRB1, MYH7, MYOC, RAC2, MYOCOS

Disease: Abnormality of T cell physiology
UMLS: C4023166
